Compound: MK 886
Species: Homo sapiens
Database: DSigDB
Evidence: ChEMBL activity

Targets (6):
- HSD17B10 (hydroxysteroid 17-beta dehydrogenase 10): Potency 3981.1 nM
- BAZ2B (bromodomain adjacent to zinc finger domain 2B): Potency 50118.7 nM
- PTGES (prostaglandin E synthase)
- POLB (DNA polymerase beta): Potency 50118.7 nM
- KAT2A (lysine acetyltransferase 2A): Potency 12589.3 nM; Potency 11220.2 nM; Potency 28183.8 nM
- ALOX15 (arachidonate 15-lipoxygenase): Potency 12589.3 nM
